Organism: Homo sapiens
Source: Human Phenotype Ontology gene annotations

Genes with this phenotype in their diseases (5):
- PTBP1 (polypyrimidine tract binding protein 1): STAD syndrome (OMIM:621495, 2/26)
- MAB21L1 (mab-21 like 1): cerebellar, ocular, craniofacial, and genital syndrome (OMIM:618479, 1/1); Cerebello-oculo-facio-genital syndrome (ORPHA:495875, frequent)
- STXBP1 (syntaxin binding protein 1): 9q33.3q34.11 microdeletion syndrome (ORPHA:495818, occasional)
- LMX1B (LIM homeobox transcription factor 1 beta): 9q33.3q34.11 microdeletion syndrome (ORPHA:495818, occasional)
- RNU4-2 (RNA, U4 small nuclear 2): neurodevelopmental disorder with hypotonia, brain anomalies, distinctive facies, and absent language (OMIM:620851, 21/52)

Phenotype: Tented philtrum
Prominence of a triangular soft tissue area of the philtrum with the apex to the columella.
Identifier: HP:0011825
Synonyms: Philtrum, Tented
Parent terms: is a Abnormality of the philtrum
